ASAH2 (Homo sapiens): relations recorded in curated interaction databases

ASAH2 interacts with MYH1 (BioGRID) [PMID 33961781]; MYH3 (BioGRID) [PMID 33961781]; MYH4 (BioGRID) [PMID 33961781]; MYH7 (BioGRID) [PMID 33961781].